dme-miR-283
Drosophila melanogaster, miRecords validated targets

Validated targets (2):
- smo (smoothened): PMID 18493062
- cos (costa): PMID 18493062
